Organism: Homo sapiens
Source: DoRothEA, low-confidence levels D and E
Confidence scale: A (highest, curated) to E (lowest, predicted from motifs or co-expression)

Confidence E, positive mode of regulation (138):
- MTF2 (metal response element binding transcription factor 2)
- RBAK (RB associated KRAB zinc finger)
- ZNF790 (zinc finger protein 790)
- ZZZ3 (zinc finger ZZ-type containing 3)
- ZNF571 (zinc finger protein 571)
- ZNF721 (zinc finger protein 721)
- ATG12 (autophagy related 12)
- CCP110 (centriolar coiled-coil protein 110)
- KLHDC1 (kelch domain containing 1)
- ZNF569 (zinc finger protein 569)
- SMAD4 (SMAD family member 4)
- ZNF529 (zinc finger protein 529)
- TNKS (tankyrase)
- MTX3 (metaxin 3)
- ZNF568 (zinc finger protein 568)
- AGO3 (argonaute RISC catalytic component 3)
- EEF1AKMT2 (EEF1A lysine methyltransferase 2)
- RAB2B (RAB2B, member RAS oncogene family)
- ZC3H6 (zinc finger CCCH-type containing 6)
- MBIP (MAP3K12 binding inhibitory protein 1)
- RCOR3 (REST corepressor 3)
- ZNF432 (zinc finger protein 432)
- WDR33 (WD repeat domain 33)
- TRPM7 (transient receptor potential cation channel subfamily M member 7)
- TRMT11 (tRNA methyltransferase 11)
- ZNF570 (zinc finger protein 570)
- GCFC2 (GC-rich sequence DNA-binding factor 2)
- GTPBP10 (GTP binding protein 10)
- ZNF224 (zinc finger protein 224)
- RMP64 (ribonuclease MRP subunit p64)
- ZNF10 (zinc finger protein 10)
- ZNF684 (zinc finger protein 684)
- RC3H1 (ring finger and CCCH-type domains 1)
- ZCCHC8 (zinc finger CCHC-type containing 8)
- NR2C1 (nuclear receptor subfamily 2 group C member 1)
- NUP43 (nucleoporin 43)
- ZNF527 (zinc finger protein 527)
- COA5 (cytochrome c oxidase assembly factor 5)
- DENND6A (DENN domain containing 6A)
- KLHL28 (kelch like family member 28)
- PRPF39 (pre-mRNA processing factor 39)
- PAN3 (poly(A) specific ribonuclease subunit PAN3)
- RFXAP (regulatory factor X associated protein)
- ZNF37A (zinc finger protein 37A)
- ZNF100 (zinc finger protein 100)
- METTL8 (methyltransferase 8, tRNA N3-cytidine)
- MFN1 (mitofusin 1)
- ZNF84 (zinc finger protein 84)
- ZMYM6 (zinc finger MYM-type containing 6)
- USP33 (ubiquitin specific peptidase 33)
- LRCH3 (leucine rich repeats and calponin homology domain containing 3)
- RRAGB (Ras related GTP binding B)
- ZNF254 (zinc finger protein 254)
- N4BP2L2 (NEDD4 binding protein 2 like 2)
- CEP44 (centrosomal protein 44)
- ZNF333 (zinc finger protein 333)
- RUFY2 (RUN and FYVE domain containing 2)
- ZC3H8 (zinc finger CCCH-type containing 8)
- MON2 (MON2 regulator of endosome-to-Golgi trafficking)
- ZNF383 (zinc finger protein 383)
- ABHD18 (abhydrolase domain containing 18)
- RNF146 (ring finger protein 146)
- MRPL42 (mitochondrial ribosomal protein L42)
- FRA10AC1 (FRA10A associated CGG repeat 1)
- SMAD5 (SMAD family member 5)
- SENP6 (SUMO specific peptidase 6)
- SEC61A2 (SEC61 translocon subunit alpha 2)
- S100PBP (S100P binding protein)
- CEBPZOS (CEBPZ opposite strand)
- ZNF286B (zinc finger protein 286B (pseudogene))
- ZNF225 (zinc finger protein 225)
- GLMN (glomulin)
- ZRANB2 (zinc finger RANBP2-type containing 2)
- ANGEL2 (angel homolog 2)
- ZDHHC17 (zDHHC palmitoyltransferase 17)
- ZNF260 (zinc finger protein 260)
- ZKSCAN8 (zinc finger with KRAB and SCAN domains 8)
- USP45 (ubiquitin specific peptidase 45)
- ZNF615 (zinc finger protein 615)
- TM2D1 (TM2 domain containing 1)
- ZNF280C (zinc finger protein 280C)
- ZNF175 (zinc finger protein 175)
- DCUN1D2 (defective in cullin neddylation 1 domain containing 2)
- ZNF461 (zinc finger protein 461)
- ZNF302 (zinc finger protein 302)
- RAPGEF6 (Rap guanine nucleotide exchange factor 6)
- CRBN (cereblon)
- TMX3 (thioredoxin related transmembrane protein 3)
- DDHD2 (DDHD domain containing 2)
- DPY19L4 (dpy-19 like 4)
- LRIG2 (leucine rich repeats and immunoglobulin like domains 2)
- KPNA5 (karyopherin subunit alpha 5)
- CEP57L1 (centrosomal protein 57 like 1)
- COX11 (cytochrome c oxidase copper chaperone COX11)
- PTBP2 (polypyrimidine tract binding protein 2)
- CDADC1 (cytidine and dCMP deaminase domain containing 1)
- TMEM67 (transmembrane protein 67)
- CEP83 (centrosomal protein 83)
- BRWD1 (bromodomain and WD repeat domain containing 1)
- PIAS2 (protein inhibitor of activated STAT 2)
- RBSN (rabenosyn, RAB effector)
- ZNF829 (zinc finger protein 829)
- WDR75 (WD repeat domain 75)
- BCLAF3 (BCLAF1 and THRAP3 family member 3)
- ZNF850 (zinc finger protein 850)
- ZNF33A (zinc finger protein 33A)
- DTWD1 (DTW motif tRNA-uridine aminocarboxypropyltransferase 1)
- ORC2 (origin recognition complex subunit 2)
- ZNF354C (zinc finger protein 354C)
- VAMP4 (vesicle associated membrane protein 4)
- CHIC1 (cysteine rich hydrophobic domain 1)
- CCDC66 (coiled-coil domain containing 66)
- MDM4 (MDM4 regulator of p53)
- SMC5 (structural maintenance of chromosomes 5)
- VPS36 (vacuolar protein sorting 36 homolog)
- HAUS6 (HAUS augmin like complex subunit 6)
- ANKRD13C (ankyrin repeat domain 13C)
- ZNF420 (zinc finger protein 420)
- MICU3 (mitochondrial calcium uptake 3)
- RPS6KB1 (ribosomal protein S6 kinase B1)
- MFSD8 (major facilitator superfamily domain containing 8)
- TMEM161B (transmembrane protein 161B)
- PAXBP1 (PAX3 and PAX7 binding protein 1)
- HNRNPA1L2 (heterogeneous nuclear ribonucleoprotein A1 like 2)
- FGFR1OP2 (FGFR1 oncogene partner 2)
- ACVR2A (activin A receptor type 2A)
- ZFP30 (ZFP30 zinc finger protein)
- HYCC2 (hyccin PI4KA lipid kinase complex subunit 2)
- ELP2 (elongator acetyltransferase complex subunit 2)
- POU6F1 (POU class 6 homeobox 1)
- RSBN1L (round spermatid basic protein 1 like)
- ALG10B (ALG10 alpha-1,2-glucosyltransferase B)
- ZNF26 (zinc finger protein 26)
- ZNF451 (zinc finger protein 451)
- ZFP14 (ZFP14 zinc finger protein)
- ZNF25 (zinc finger protein 25)
- ZNF655 (zinc finger protein 655)
- ZNF549 (zinc finger protein 549)

Transcription factor: ZNF566 (zinc finger protein 566)
